Gene list: Human rhinovirus QCE VP4
Species: Homo sapiens
Database: Enrichr library Virus-Host PPI P-HIPSTer 2020
Set type: human proteins that interact, or are predicted to interact, with a virus or viral protein
Resource: http://phipster.org/

Genes (16):
- ACTA1 (actin alpha 1, skeletal muscle)
- ACTB (actin beta)
- ARRB2 (arrestin beta 2)
- ATM (ATM serine/threonine kinase)
- CMAS (cytidine monophosphate N-acetylneuraminic acid synthetase)
- EGFR (epidermal growth factor receptor)
- GRB2 (growth factor receptor bound protein 2)
- NMT1 (N-myristoyltransferase 1)
- OC90 (otoconin 90)
- RAD23B (RAD23 nucleotide excision repair protein B)
- SQSTM1 (sequestosome 1)
- SRC (SRC proto-oncogene, non-receptor tyrosine kinase)
- STAT1 (signal transducer and activator of transcription 1)
- STAT3 (signal transducer and activator of transcription 3)
- UBC (ubiquitin C)
- UBD (ubiquitin like modifier D)
